# phosphatase binding

Organism: Canis lupus familiaris
Source: Gene Ontology annotations
Aspect: molecular function
Evidence codes: IBA biological aspect of ancestor; IEA electronic annotation

Binding to a phosphatase.

Genes annotated directly: enables, IEA (26):
CNST, CRY1, CRY2, CSRNP2, CTNNB1, DLG1, DZIP3, FCRL6, MAGI2, MAPK1, MAST2, NFATC2, NHERF1, NHERF2, PPP1R18, PPP1R35, PPP1R36, SH2D4A, SH3RF2, SH3YL1, SPRED1, SYK, TERF2IP, TPRN, TSC2,
WNK1

Genes annotated directly: enables, IBA; IEA (4):
SAXO4, TRPC4AP, SFI1, PPP1R27

Further genes annotated to more specific terms (79):
A0A8I3P812, A0A8I3Q402, AKAP5, AMBRA1, ANAPC4, ANAPC5, ANAPC7, ANK1, ANKLE2, AP3B1, ATP2B4, BAD, BCL2, CADM4, CD22, CDH5, CLEC12B, CSF1R, CTTNBP2NL, DYNLT4, EGFR, EIF2AK3, FBXL2, FER, GNA12,
GTF2F1, IGBP1, IQGAP1, JAK1, JAK3, KCNQ1, KIFAP3, LCK, LGALS3, LOC106557878, MAP3K5, MARK3, MASTL, MET, MFHAS1, MTMR3, MTMR4, MTMR9, MVP, NEK2, NFATC1, PHACTR4, PIK3R2, PPME1, PPP1R10,
PPP1R11, PPP1R15A, PPP1R15B, PPP1R3A, PPP1R3B, PPP1R3C, PPP1R3D, PPP1R3E, PPP1R3F, PPP6R1, PPP6R2, PPP6R3, ROS1, SHOC2, SKAP1, SLC9A1, SMG5, SMTNL1, SPHK1, STAT3, STAT6, STRN, STRN3, STRN4, STX17,
TRAF2, VCP, VRK3, YWHAE

Identifier: GO:0019902
Parent terms: is a enzyme binding
Child terms with annotated genes: protein phosphatase binding (83)
